Adrenal gland - T-cells (cell type enriched in tissue)
Homo sapiens, Human Protein Atlas

Genes (86):
ACAP1, ANO9, C11orf21, CCL5, CD2, CD244, CD247, CD3D, CD3E, CD3G, CD40LG, CD5, CD6, CD69, CD7, CD8A, CD8B, CD96, CRTAM, CST7, CTSW, CYTIP, DENND1C, DTHD1, EOMES,
FASLG, GBP5, GFI1, GPR171, GPR174, GRAP2, GZMA, GZMB, GZMH, GZMK, GZMM, ICOS, IKZF3, IL2RB, IL2RG, IPCEF1, ITGAL, ITK, KLRB1, KLRC4, KLRD1, KLRK1, LAG3, LCK, LY9,
MS4A1, NKG7, NLRC3, P2RY10, PBX4, PDCD1, PRF1, PTGDR, PYHIN1, RASAL3, RASGRP1, RHOH, SEPTIN1, SH2D1A, SIRPG, SLA2, SLAMF6, SLFN12L, STYK1, SYTL1, TBC1D10C, TBX21, TESPA1, THEMIS, TIGIT,
TRAC, TRAF3IP3, TRAT1, TRBC1, TRBC2, TRGC2, TTC24, UBASH3A, ZAP70, ZBP1, ZNF831
